SMN-Gemin2 complex
Homo sapiens, Enrichr library Jensen COMPARTMENTS

Set type: proteins located in a subcellular compartment
Resource: http://compartments.jensenlab.org/

Genes (17):
- CBS (cystathionine beta-synthase)
- STRAP (serine/threonine kinase receptor associated protein)
- SMN2 (survival of motor neuron 2, centromeric)
- SNRPD3 (small nuclear ribonucleoprotein D3 polypeptide)
- SNRNP70 (small nuclear ribonucleoprotein U1 subunit 70)
- SNRPE (small nuclear ribonucleoprotein polypeptide E)
- GEMIN8 (gem nuclear organelle associated protein 8)
- CREB1 (cAMP responsive element binding protein 1)
- SMN1 (survival of motor neuron 1, telomeric)
- GEMIN7 (gem nuclear organelle associated protein 7)
- GEMIN5 (gem nuclear organelle associated protein 5)
- FBXO32 (F-box protein 32)
- SNRPB (small nuclear ribonucleoprotein polypeptides B and B1)
- GEMIN6 (gem nuclear organelle associated protein 6)
- RAD51 (RAD51 recombinase)
- IGF1R (insulin like growth factor 1 receptor)
- SNRPD1 (small nuclear ribonucleoprotein D1 polypeptide)
